Disease: Infant-type hemispheric glioma ROS1-altered
Species: Homo sapiens
Database: Orphanet rare diseases and associated genes
Identifier: ORPHA:715701
Parent terms: is a Infant-type hemispheric glioma

Associated genes (1):
- ROS1 (ROS proto-oncogene 1, receptor tyrosine kinase): part of a fusion gene, PMID:36316040 PMID:35404193
